# juvenile spinal muscular atrophy

Organism: Homo sapiens
Source: Alliance of Genome Resources disease annotations
Evidence codes: IAGP association of genotype and phenotype; IEA electronic annotation

A childhood spinal muscular atrophy that has age of onset after 18 months and is characterized by muscle weakness after early childhood and the ability to stand and walk and that has material basis in homozygous or compound heterozygous mutation in the SMN1 gene on chromosome 5q13.

Associated genes (2):
- SMN2 (survival of motor neuron 2, centromeric): implicated via orthology, IEA based on Smn (Dme), Smn1 (Mmu) | implicated, IAGP
- SMN1 (survival of motor neuron 1, telomeric): implicated via orthology, IEA based on Smn (Dme), Smn1 (Mmu) | implicated, IAGP

Identifier: DOID:12376
Synonyms: juvenile muscular atrophy; Kugelberg-Welander disease; Kugelberg-Welander syndrome; KWS; SMA3; SMA III
Parent terms: is a childhood spinal muscular atrophy
